# negative regulation of CD8-positive, alpha-beta T cell differentiation

Organism: Homo sapiens
Source: Gene Ontology annotations
Aspect: biological process
Evidence codes: IEA electronic annotation; ISS sequence or structural similarity

Any process that stops, prevents, or reduces the rate of CD8-positive, alpha-beta T cell differentiation.

Genes annotated directly (3):
- SOCS1 (suppressor of cytokine signaling 1): involved in, ISS; IEA
- SLC4A2 (solute carrier family 4 member 2): involved in, ISS
- ZBTB7B (zinc finger and BTB domain containing 7B): involved in, ISS; IEA

Identifier: GO:0043377
Synonyms: down regulation of CD8-positive, alpha-beta T cell differentiation; down-regulation of CD8-positive, alpha-beta T cell differentiation; downregulation of CD8-positive, alpha-beta T cell differentiation; negative regulation of CD8-positive T lymphocyte differentiation; negative regulation of CD8-positive T-cell differentiation; negative regulation of CD8-positive T-lymphocyte differentiation
Parent terms: is a regulation of CD8-positive, alpha-beta T cell differentiation; is a negative regulation of alpha-beta T cell differentiation; is a negative regulation of CD8-positive, alpha-beta T cell activation
Regulates: negatively regulates CD8-positive, alpha-beta T cell differentiation
